# antennal lobe glomerulus DM4

Organism: Drosophila melanogaster
Source: FlyBase phenotype annotations (phenotypic class, or the anatomical structure affected)

Dorso-medial glomerulus of the adult antennal lobe. It lies immediately ventral to glomerulus DM1 in the posterior most strata of the antennal lobe.

Genes whose perturbation gives this phenotype (1):
- mam (mastermind): mam<k1514> PMID:17220884

Identifier: FBbt:00003976
Synonyms: antennal glomerulus DM4
Parent terms: is a adult olfactory antennal lobe glomerulus
